Organism: Arabidopsis thaliana
Source: Plant Cistrome DAP-seq (O'Malley et al. 2016)
Assay: DAP-seq on native, methylated leaf genomic DNA
Peaks: 741
Target rule: peak summit from 1,000 bp upstream to 200 bp downstream of the gene start

Genes with a peak near their start (278):
5PTASE11, ABCG32, ABIL2, AGL41, AHG11, AOS, AT1G04171, AT1G13350, AT1G13780, AT1G16100, AT1G21950, AT1G22651, AT1G23450, AT1G28815, AT1G30590, AT1G32730, AT1G32920, AT1G33820, AT1G34418, AT1G35510, AT1G36320, AT1G42480, AT1G45231, AT1G48230, AT1G48450,
AT1G48460, AT1G49180, AT1G51310, AT1G53633, AT1G54215, AT1G55090, AT1G55770, AT1G61960, AT1G65070, AT1G65080, AT1G67635, AT1G68200, AT1G68526, AT1G72820, AT1G73050, AT1G73602, AT1G77250, AT1G77280, AT1G77620, AT1G78030, AT1G78930, AT1G79010, AT2G01023, AT2G01250, AT2G03430,
AT2G05812, AT2G05910, AT2G10970, AT2G11522, AT2G14460, AT2G14520, AT2G14710, AT2G14760, AT2G14846, AT2G14860, AT2G14870, AT2G15630, AT2G18940, AT2G21430, AT2G21990, AT2G22600, AT2G26620, AT2G34186, AT2G34190, AT2G36980, AT2G38480, AT2G43440, AT2G44700, AT2G45620, AT3G09405,
AT3G11100, AT3G12540, AT3G13674, AT3G13677, AT3G14430, AT3G14431, AT3G16750, AT3G16760, AT3G22421, AT3G22723, AT3G24068, AT3G24070, AT3G24230, AT3G24840, AT3G26730, AT3G27570, AT3G28216, AT3G28220, AT3G32036, AT3G41761, AT3G43520, AT3G43750, AT3G44450, AT3G44850, AT3G51440,
AT3G53890, AT3G56220, AT3G57890, AT3G58250, AT3G59470, AT3G60150, AT3G60340, AT3G62710, AT4G01930, AT4G01935, AT4G03480, AT4G04630, AT4G05136, AT4G05220, AT4G05230, AT4G05460, AT4G08210, AT4G08460, AT4G09060, AT4G09810, AT4G10507, AT4G10603, AT4G13130, AT4G13220, AT4G13710,
AT4G14190, AT4G14200, AT4G14600, AT4G16765, AT4G19250, AT4G19865, AT4G19970, AT4G22635, AT4G22830, AT4G25635, AT4G29760, AT4G37210, AT5G03660, AT5G04060, AT5G07980, AT5G11240, AT5G11620, AT5G13890, AT5G14720, AT5G16810, AT5G17900, AT5G19270, AT5G22050, AT5G25080, AT5G25820,
AT5G28040, AT5G28500, AT5G32450, AT5G35690, AT5G35695, AT5G37280, AT5G37290, AT5G38350, AT5G39200, AT5G40190, AT5G41110, AT5G43190, AT5G44572, AT5G45360, AT5G46310, AT5G51180, AT5G51740, AT5G54130, AT5G57700, AT5G57747, AT5G57750, AT5G64010, AT5G64540, AT5G64541, AT5G64600,
AT5G65820, AT5G66790, ATCS, ATCSLB05, ATG8B, BASS2, BAT5, CAT6, CCB4, CIPK18, CPK31, CRCK2, CRK3, CYP38, CYP71B6, DCI1, DEG9, DGK4, ELF4-L1, ESP, EXO70H3, GC6, GLX2-1, HAG2, HCF164,
HDA7, HEME1, HKL1, HMGB5, HPL1, HPT1, HSF3, ICK1, IGPD, ILA, IRE1-1, KAPP, KCS18, Lhca5, LHY, LIP1, LPA3, LPA66, LSH2, LYM3, MAP1B, MAPKKK14, MBD02, MCM9, MIND,
MIR413, MMD1, MPK11, MSP2, MYB110, MYB3, MYB73, NOXY2, NRPB7, NTL8, OMT1, OPT8, ORG4, PAP24, PG2, PGR5, PIPK10, POLA2, PREP2, PRS3, PSF2, PUX4, QUA3, RECQSIM, RHB1A,
RKD1, RPT1A, SCAB1, SCD1, scpl36, scpl39, SERPIN1, SHM1, SKP1, SNOR105, SNRK2.10, SUC9, TBL2, TED7, TET14, TT2, TTG2, TTL, TTN5, TUB8, ty2, UBP19, UGD2, UMAMIT1, VFB1,
VHA-A1, XT1, ZPR1

Regulon: MYB101 binding targets
Family: MYB
Product: myb domain protein 101
GEO sample: GSM1925417
